Organism: Homo sapiens
Source: Harmonizome dataset Roadmap Epigenomics Histone Modification Site Profiles
Set type: histone modification site profile
Association: gene-histone modification site profile associations by modification of histone near gene in cell or tissue
Measurement: histone DNA-binding by ChIP-seq

Genes (111):
MIR127 GK3 MIR671 AP4B1 SNORD119 MIR4762 LOC728024 ZNF446 SNORD31 MIR26B SNORD66 MIR4517 MIR3126 LYG1 MIR376A2 DQX1 POU5F2 MIR654 MIR376C LOC100507346 MIR4730 NCOA1 GNB3 MIR4667 MIR103B1
SNORA10 MIR4728 MIR3916 SCARNA5 MIR4653 ROCK1P1 MYO1G LDHAL6B MIR195 MIR103A1 FOXO3B PHLPP2 SNORD35A LOC100130357 SNORD58C MYH3 STPG4 SIRT7 SNORD42A SNORD88B MIR4672 LAT FSCN3 MIR545 NPEPL1
MIR4296 NANOS3 MVP SNORA77 SNORD63 MIR186 PCDHGC5 MIR4467 MIR4668 SNORA58 LOC286367 SNORA11 SNORD115-24 MIR548F5 FAM174C MIR3935 SNORD53 DTX2P1-UPK3BP1-PMS2P11 SNORA3B MIR553 MIR381 MIR497 HIGD1C SNORD97 PCDHA5
USP17L2 SYCE1L MIR135A1 MIR5047 SNORD114-4 DBIL5P2 SNORD22 DKFZP434J0226 MIR3176 ASPRV1 SCARNA11 FAM106C UCKL1-AS1 MIR21 MIR4697 TSTD1 LOC100303749 MIR3121 MIR2278 TP53TG5 AGER MIR374A LINC00852 LOC100130705 ATP6V0B
PCDHB4 MIR1288 DYRK1B ZMAT2 MIR330 HUS1B CNPY2 SNORA36C UTP14C TNFRSF6B SNORD4B

Gene list: H3K36me3_Fetal Brain
